Set: aortic valve morphogenesis
Species: Homo sapiens
Database: Harmonizome dataset GO Biological Process Annotations 2023
Description: The process in which the structure of the aortic valve is generated and organized. (Gene Ontology, GO_0003180)
Link: http://amigo.geneontology.org/amigo/term/GO_0003180
Set type: biological process
Association: gene-biological process associations from curated gene annotations
Measurement: association by literature curation

Genes (38):
ADAMTS5, AXIN2, BMP4, CDH11, DLL4, EFNA1, ELN, EMILIN1, GATA3, GATA4, GATA5, HEY1, HEY2, HEYL, JAG1, NFATC1, NKX2-5, NOS3, NOTCH1, NPPA, RB1, RHOA, ROBO1, ROBO2, ROCK1,
ROCK2, SLIT1, SLIT2, SMAD2, SMAD6, SNAI1, SNAI2, SOX9, TBX20, TGFB1, TGFBR2, TIE1, TWIST1
